neuropeptide hormone activity
Homo sapiens, Harmonizome dataset GO Molecular Function Annotations 2025

The action characteristic of a neuropeptide hormone, any peptide hormone that acts in the central nervous system. A neuropeptide is any of several types of molecules found in brain tissue, composed of short chains of amino acids; they include endorphins, enkephalins, vasopressin, and others. They are often localized in axon terminals at synapses and are classified as putative neurotransmitters, although some are also hormones. (Gene Ontology, GO_0005184)

Link: http://amigo.geneontology.org/amigo/term/GO:0005184
Set type: molecular function
Association: gene-molecular function associations from curated gene annotations
Measurement: association by literature curation

Genes (27):
- ADCYAP1 (adenylate cyclase activating polypeptide 1)
- AGRP (agouti related neuropeptide)
- CALCB (calcitonin related polypeptide beta)
- CORT (cortistatin)
- CPAMD8 (C3 and PZP like alpha-2-macroglobulin domain containing 8)
- CRH (corticotropin releasing hormone)
- ECRG4 (ECRG4 augurin precursor)
- GALP (galanin like peptide)
- GHRH (growth hormone releasing hormone)
- GPNMB (glycoprotein nmb)
- HCRT (hypocretin neuropeptide precursor)
- NLRP3 (NLR family pyrin domain containing 3)
- NPFF (neuropeptide FF-amide peptide precursor)
- NPPA (natriuretic peptide A)
- NPY (neuropeptide Y)
- OXT (oxytocin/neurophysin I prepropeptide)
- PARD3 (par-3 family cell polarity regulator)
- PENK (proenkephalin)
- PNOC (prepronociceptin)
- PPY (pancreatic polypeptide)
- PRLH (prolactin releasing hormone)
- PYY (peptide YY)
- QRFP (pyroglutamylated RFamide peptide)
- RIPK2 (receptor interacting serine/threonine kinase 2)
- SPX (spexin hormone)
- UCMA (upper zone of growth plate and cartilage matrix associated)
- UCN (urocortin)
